GOBP_LYMPHOCYTE_ACTIVATION_INVOLVED_IN_IMMUNE_RESPONSE
Mus musculus, MSigDB 2026.2.Mm, GO biological process

lymphocyte activation involved in immune response

Exact source: GO:0002285

Members (240):
6030468B19Rik, Abl1, Ada, Adam10, Aicda, Anxa1, Ap1g1, Apbb1ip, Aplf, Ascl2, Atad5, Batf, Bcl3, Bcl6, Brd2, Brd4, Ccl19, Ccr2, Ccr6, Ccr7, Cd160, Cd180, Cd19, Cd244a, Cd28,
Cd40, Cd40lg, Cd46, Cd69, Cd74, Cd81, Cdh17, Cdr2, Ceacam1, Clcf1, Clec4d, Clec4e, Cmtm7, Coro1a, Cracr2a, Ddrgk1, Dll1, Dock10, Dock11, Eif2ak4, Enpp1, Entpd7, Eomes, Ep300, Ercc1,
Exo1, Exosc3, Exosc6, F2rl1, Fcer1g, Fcgr4, Fgl2, Foxp3, Gadd45g, Gapt, Gata3, Gm13271, Gm13275, Gm13276, Gm13283, Gm42742, Gpr183, H2-DMb1, H2-DMb2, H2-M3, Havcr2, Hlx, Hmces, Hmgb1, Hspd1,
Icam1, Icosl, Ifna1, Ifna11, Ifna12, Ifna13, Ifna14, Ifna15, Ifna16, Ifna2, Ifna4, Ifna5, Ifna6, Ifna7, Ifna9, Ifnab, Ifnb1, Ifne, Ifng, Ifnk, Il10, Il12a, Il12b, Il12rb1, Il12rb2,
Il18, Il18r1, Il2, Il21, Il23a, Il27, Il27ra, Il4, Il4ra, Il6, Il6ra, Irf1, Irf4, Irf8, Irf9, Itfg2, Itgal, Itm2a, Jak2, Jak3, Jmjd1c, Kctd9, Kmt2a, Kmt5b, Kmt5c,
Lamp1, Lcp1, Lef1, Lfng, Lgals1, Lgals3, Lgals8, Lgals9, Lig4, Lilrb4a, Loxl3, Ly9, Mad2l2, Malt1, Mdk, Men1, Mfng, Mir181b-1, Mir181b-2, Mir301, Mir326, Mlh1, Msh2, Msh6, Mtor,
Muc19, Myb, Nbn, Nckap1l, Ndfip1, Nfkbid, Nfkbiz, Nkg7, Nkx2-3, Nlrp3, Notch2, Nsd2, Opa1, Otud5, Parp3, Paxip1, Pck1, Pcyt1a, Pf4, Phf14, Plcg2, Plcl2, Plxna1, Pms2, Pou2af1,
Prkcz, Psen1, Psen2, Ptk2b, Ptprc, Rab27a, Rag2, Rara, Rc3h1, Rc3h2, Relb, Rif1, Ripk2, Rnf168, Rnf8, Rora, Rorc, Rps6, Sanbr, Sema4a, Sema6d, Shld1, Shld2, Shld3, Slamf6,
Slc11a1, Slc15a4, Slfn2, Smad7, Snap23, Socs5, Spi1, Spn, St3gal1, Stat3, Stat4, Stat5a, Stat6, Stx11, Stxbp2, Supt6, Swap70, Taok3, Tbx21, Tfrc, Tgfb1, Tlr4, Tmem98, Tnfaip3, Tnfsf13,
Tnfsf18, Tnfsf4, Trem2, Trp53, Trp53bp1, Tsc1, Tyrobp, Unc13d, Ung, Vamp8, Xbp1, Xrcc4, Zbtb7b, Zc3h12a, Zfp35
